Organism: Drosophila melanogaster
Source: Gene Ontology annotations
Aspect: molecular function
Evidence codes: IBA biological aspect of ancestor; IDA direct assay; IEA electronic annotation; IGI genetic interaction

Genes annotated directly (1):
- PIP4K: enables, IDA PMID:23530222; IDA PMID:23758345; IDA PMID:30718367; IDA PMID:31091438; 3 more

GO term: 1-phosphatidylinositol-5-phosphate 4-kinase activity
Catalysis of the reaction: a 1-phosphatidyl-1D-myo-inositol 5-phosphate + ATP = a 1-phosphatidyl-1D-myo-inositol 4,5-bisphosphate + ADP + H+.
Identifier: GO:0016309
Synonyms: PIP4K
Parent terms: is a phosphatidylinositol kinase activity
